Compound: BROMOENOL LACTONE
Species: Homo sapiens
Database: DGIdb

Targets (8):
- ALDH1A1 (aldehyde dehydrogenase 1 family member A1): DTC
- ATAD5 (ATPase family AAA domain containing 5): DTC
- ATXN2 (ataxin 2): DTC
- HPGD (15-hydroxyprostaglandin dehydrogenase): DTC
- KCNH2 (potassium voltage-gated channel subfamily H member 2): DTC
- MAPT (microtubule associated protein tau): DTC
- RGS4 (regulator of G protein signaling 4): DTC
- VDR (vitamin D receptor): DTC
